Transcription factor: ZNF644 (zinc finger protein 644)
Species: Homo sapiens
Database: ChEA3 tissue library, fibroblast
Content: genes co-expressed with the factor in samples of this tissue

Co-expressed genes (300):
ZNF587B, UBE3A, PNISR, RIF1, ASCC3, NUFIP1, GPBP1, PRKCZ, ZBP1, CLDN19, PRPF40A, POLR2M, SET, RMND5A, LAMC3, ZNF121, MTCO1P53, RHBG, MTHFR, PRG2, TET2, PHF3, ZNF292, L3MBTL4, AKAP9,
CD38, RP11-1109M24.13, RANBP2, HOMER1, XRN2, JMJD1C, HES2, ZNF770, ZNF577, SMARCA5, EEF1DP3, POLR3K, ESCO1, UPB1, DCP2, LAX1, PANK3, TOX3, ZNF281, MGA, NAP1L6P, AGPAT4, ZNF101, APELA, ATF7IP,
G3BP1, RLIM, MTND2P24, SLC9A4, HBS1L, CEP135, ALMS1, MATR3, ORC2, KCNT1, APPL1, WDR7, LILRA2, ZNF704, RLF, SLC25A41, DENND4C, CCNP, BRWD1, GRK3, ZDBF2, N4BP2, CHD1, MAGEA10, MED13,
LRRC8B, PPP1CC, RBM27, RFC1, PLEKHG3, BCLAF1, U2SURP, BRCA1, RP11-382A20.3, NPM1, APEX2, NPAP1P2, DOCK8-AS1, SACS, HEATR4, SNRK, RP4-796I17.5, CEBPZ, PPP4R2, SLC37A3, ICE2, USP9X, MARCHF7, ELAVL2, EFCAB5,
ZNF43, HNF4G, RALGAPA1, SMG1P1, STEEP1, ARL5B, XRCC5, FAM169A, BIRC6, SP4, CCDC88A, UROS, SYT17, ZNF92, SMARCAD1, CTDSPL2, PPAT, VMA21, PCDH11Y, RP11-574E24.3, FYB2, SMC6, ZNF146, NUP155, SUB1,
PCDH11X, DICER1, ANAPC1, RP11-820K3.3, SRSF3, LAG3, TET1, PGM2L1, CAND1, MIER3, NEDD8-MDP1, GALNT9, AGTPBP1, CEP350, PPP6R3, WDR59, FHIP2A, REST, KLHL8, PLEKHH1, TXLNG, LRBA, RBM12, PRKDC, MRPS30,
INTU, SRPK1, BDP1, MAST1, TFAM, AC113404.1, HNRNPC, TGS1, WNK3, ZNF195, THUMPD1, BIVM, DENND2C, TOPORS, WAPL, MIS18BP1, CCZ1B, LTN1, UBN2, ZNF451, NICN1, TMEM116, DST, RBM15, SF3B1,
NAA50, CCDC117, MRPL42, TEX10, AZIN1, ANKRD26, ZNF260, SRSF10, TAOK1, SHPRH, LDHB, ENAH, ZCCHC7, ACSBG1, DNAAF10, DDX18, KDM5B, MIB1, CEP97, ZNF850, ZMYM2, EPB41L4B, BAZ2B, PUS7L, NUCKS1,
ANGEL2, SECISBP2, ARFGEF1, STRBP, CEP57, ZNF91, FUBP1, DIS3, DDX6, ZNF678, SDE2, GTF2H2, SMCHD1, CD2AP, ARHGAP42, SYNE2, TUT4, N4BP2L2, ZNF845, SRSF1, C2orf69, PIK3C2A, RADIL, RP11-542C16.2, AGPAT5,
ZBTB37, NRIP1, GRPEL2, CERS6, SENP6, PALS2, TBC1D20, SETX, GEMIN6, SLC30A9, CASP8AP2, OCLN, ITPR2, GCNT2, PWWP2A, KIF2A, PPM1E, CEP78, ATRX, ZNF460, PAWR, NAA15, CCNT1, ZNF232, SRFBP1,
PSMB7, RBBP4, CREB1, MBTD1, FRYL, JARID2, PGAP1, ANG, RIMKLB, NUDT6, CALM1, LRRC40, SVOP, TAF4B, RO60, YES1, HNRNPU, USP37, HNRNPH1, MAPK6, UNGP1, BLTP3B, SASS6, TRIM33, TCERG1,
HEATR1, HELZ, ZNF267, ZNF28, HELLS, CLASP2, ZBTB3, RUFY3, XRCC2, LIN7C, VCPIP1, TRAPPC8, PCM1, ARL5A, WDR3, ANKEF1, NAP1L2, ABCE1, TAC4, PADI4, SLF2, RESF1, FBXO46, NAA25, EIF4E
